Organism: Homo sapiens
Source: Harmonizome dataset HMDB Metabolites of Enzymes
Set type: metabolite
Association: protein-metabolite associations by manual literature curation
Measurement: association by literature curation

Genes (18):
- UGT1A1 (UDP glucuronosyltransferase family 1 member A1)
- UGT1A10 (UDP glucuronosyltransferase family 1 member A10)
- UGT1A3 (UDP glucuronosyltransferase family 1 member A3)
- UGT1A4 (UDP glucuronosyltransferase family 1 member A4)
- UGT1A5 (UDP glucuronosyltransferase family 1 member A5)
- UGT1A6 (UDP glucuronosyltransferase family 1 member A6)
- UGT1A7 (UDP glucuronosyltransferase family 1 member A7)
- UGT1A8 (UDP glucuronosyltransferase family 1 member A8)
- UGT1A9 (UDP glucuronosyltransferase family 1 member A9)
- UGT2A1 (UDP glucuronosyltransferase family 2 member A1 complex locus)
- UGT2A3 (UDP glucuronosyltransferase family 2 member A3)
- UGT2B10 (UDP glucuronosyltransferase family 2 member B10)
- UGT2B11 (UDP glucuronosyltransferase family 2 member B11)
- UGT2B15 (UDP glucuronosyltransferase family 2 member B15)
- UGT2B17 (UDP glucuronosyltransferase family 2 member B17)
- UGT2B28 (UDP glucuronosyltransferase family 2 member B28)
- UGT2B4 (UDP glucuronosyltransferase family 2 member B4)
- UGT2B7 (UDP glucuronosyltransferase family 2 member B7)

Gene set: NNAL-N-glucuronide
An amino acid that has formula C16H23N3O8. (Chemical Entities of Biological Interest Ontology, CHEBI_82592)
Link: http://www.hmdb.ca/metabolites/HMDB60498
